Relations of Homo sapiens SPTBN2 in MSigDB transcription factor motif sets, through Pathway Commons

SPTBN2 has its expression controlled by JUN; RFX1; STAT3; STAT5A.